Gene list: PC(16:1(9Z)/18:3(9Z,12Z,15Z))
Species: Homo sapiens
Database: Harmonizome dataset HMDB Metabolites of Enzymes
Link: http://www.hmdb.ca/metabolites/HMDB08008
Set type: metabolite
Association: protein-metabolite associations by manual literature curation
Measurement: association by literature curation

Genes (77):
SCGB1A1, PITPNM1, PITPNM3, PLA2G2E, LPCAT1, PLA2G5, LYPLA1, ATP10D, CHPT1, ATP8A2, PLA2G3, BDH1, PLSCR5, APOA5, ATP10B, PLA2G15, PLSCR2, PLA2G4D, MOGAT2, ATP8A1, PLA2G4B, PLD6, ATP8B3, PLA2G2C, ABCB4,
PLA2G12B, PLA2G4E, PLSCR3, ATP11A, PLD2, ATP11B, PTDSS1, PLD3, LYPLA2, PITPNB, ATP8B1, PITPNM2, SGMS2, PEBP1, PLA2G1B, PNPLA6, PCYT1A, PLTP, ARFGAP1, CHKA, CEPT1, ATP11C, LPCAT3, LPCAT2, SGMS1,
PLA2G2D, PLA2G4A, PLSCR1, PLCD3, PEBP4, PLA2G4C, PLA2G2F, PLA2G12A, CLC, ATP8B2, PLA2G2A, PLSCR4, PLA2G4F, PLD4, PITPNA, PCYT1B, PCTP, PLA2G10, PEMT, LRAT, PLA2G6, ATP10A, PLD1, LCAT, ATP8B4,
PLB1, ATP9A
